# Transport vesicle membrane

Organism: Homo sapiens
Source: Enrichr library Jensen COMPARTMENTS
Set type: proteins located in a subcellular compartment
Resource: http://compartments.jensenlab.org/

Genes (145):
ABCC8, AFTPH, AMPH, AP1G2, AP1S1, AP2A1, AQP2, AQP6, AREG, ARFGEF3, B2M, BCL2L1, CA4, CBARP, CD59, CD74, CDC50A, CEACAM1, CHGA, CLCN3, CLTA, CLTB, CLTC, CLTCL1, CNIH1,
CNIH2, CNIH3, CPE, CUZD1, DBH, DMXL2, DNM1L, DOC2A, DRD2, DTNBP1, FOLR1, GABRA2, GAD2, GOSR2, GRIA1, HLA-A, HLA-B, HLA-C, HLA-DPA1, HLA-DPB1, HLA-DQA2, HLA-DRA, HLA-DRB1, HLA-DRB5, HLA-E,
HLA-F, HLA-G, ICA1, LMAN1, LRRK2, MCFD2, NCALD, NRGN, OTOF, PI4K2A, PTPRN, PTPRN2, RAB11B, RAB11FIP5, RAB26, RAB3A, RASSF9, RPH3A, RPH3AL, SAR1B, SCAMP5, SCAP, SCG3, SCGN, SEC13,
SEC23A, SEC23B, SEC23IP, SEC24A, SEC24B, SEC24C, SEC24D, SEC31A, SEC31B, SEMA4C, SLC17A5, SLC17A6, SLC17A7, SLC17A8, SLC18A1, SLC18A2, SLC18A3, SLC30A3, SLC30A8, SLC32A1, SNAPIN, SNTB2, SPRED2, SREBF1, SREBF2,
STX17, STX1A, STX5, SV2A, SV2B, SV2C, SVOP, SYCN, SYN1, SYN3, SYNGR1, SYNGR2, SYNGR3, SYNGR4, SYNPR, SYNRG, SYP, SYPL1, SYPL2, SYT1, SYT10, SYT11, SYT12, SYT2, SYT3,
SYT4, SYT5, SYT6, SYT7, SYT9, SYTL4, TGFA, TMED10, TMED2, TMED7, TMEM163, TMEM184A, USO1, VAMP1, VAMP2, VAMP7, VMA21, VTI1A, VTI1B, ZNRF1
